GO term: fertilization
Organism: Macaca mulatta
Source: Gene Ontology annotations
Aspect: biological process
Evidence codes: IBA biological aspect of ancestor; IEA electronic annotation
The union of gametes of opposite sexes during the process of sexual reproduction to form a zygote. It involves the fusion of the gametic nuclei (karyogamy) and cytoplasm (plasmogamy).
Identifier: GO:0009566
Synonyms: syngamy
Parent terms: is a reproductive process; part of sexual reproduction
Child terms with annotated genes: single fertilization (64)

Genes annotated directly (2):
- SPATA46 (spermatogenesis associated 46): involved in, IBA
- LOC107000561 (RIMS-binding protein 3A): involved in, IBA; IEA

Genes annotated directly: involved in, IEA (13):
ACRBP, ACTL7A, ACTL9, ASTL, LYZL6, MEIOB, NELL2, OVCH1, PCSK4, SPACA4, TDRD9, TDRKH, TSSK4

Further genes annotated to more specific terms (60):
- CECR2 (CECR2 histone acetyl-lysine reader)
- ACR (acrosin)
- SPA17 (sperm autoantigenic protein 17)
- PLCB1 (phospholipase C beta 1)
- CD9 (CD9 molecule)
- SPPL2C (signal peptide peptidase like 2C)
- HYAL3 (hyaluronidase 3)
- ALDOA (aldolase, fructose-bisphosphate A)
- RIMS1 (regulating synaptic membrane exocytosis 1)
- TRIM36 (tripartite motif containing 36)
- NPR2 (natriuretic peptide receptor 2)
- PRND (prion like protein doppel)
- CCDC136 (coiled-coil domain containing 136)
- UBAP2L (ubiquitin associated protein 2 like)
- PLCZ1 (phospholipase C zeta 1)
- WEE2 (WEE2 oocyte meiosis inhibiting kinase)
- TMEM81 (transmembrane protein 81)
- ZP1 (zona pellucida glycoprotein 1)
- ZPBP2 (zona pellucida binding protein 2)
- ADAM2 (ADAM metallopeptidase domain 2)
- SPESP1 (sperm equatorial segment protein 1)
- ITPR1 (inositol 1,4,5-trisphosphate receptor type 1)
- A0A5F7ZIX6
- ZPBP (zona pellucida binding protein)
- TEX46 (testis expressed 46)
- TRPC6 (transient receptor potential cation channel subfamily C member 6)
- MYH9 (myosin heavy chain 9)
- SLC22A16 (solute carrier family 22 member 16)
- SOFU1 (sperm-oocyte fusion factor 1)
- TRPC3 (transient receptor potential cation channel subfamily C member 3)
- RAB3A (RAB3A, member RAS oncogene family)
- ZP3 (zona pellucida glycoprotein 3)
- ADAM18 (ADAM metallopeptidase domain 18)
- ADCY3 (adenylate cyclase 3)
- SPAM1 (sperm adhesion molecule 1)
- IFTAP (intraflagellar transport associated protein)
- IZUMO1R (IZUMO1 receptor, JUNO)
- IZUMO1 (izumo sperm-oocyte fusion 1)
- SPACA6 (sperm acrosome associated 6)
- LYZL4 (lysozyme like 4)
- DCST1 (DC-STAMP domain containing 1)
- SPACA3 (sperm acrosome associated 3)
- FETUB (fetuin B)
- ZP2 (zona pellucida glycoprotein 2)
- LOC709999 (disintegrin and metalloproteinase domain-containing protein 1a-like)
- TNP2 (transition protein 2)
- FIMP1 (fertilization-influencing membrane protein 1)
- TEX101 (testis expressed 101)
- VDAC2 (voltage dependent anion channel 2)
- HEXB (hexosaminidase subunit beta)
- ADAM1 (a disintegrin and metalloproteinase domain 1)
- EQTN (equatorin)
- TMEM95 (transmembrane protein 95)
- ZP4 (zona pellucida glycoprotein 4)
- SYT6 (synaptotagmin 6)
- TRPC7 (transient receptor potential cation channel subfamily C member 7)
- SPACA5 (sperm acrosome associated 5)
- ABHD2 (abhydrolase domain containing 2, acylglycerol lipase)
- LY6K (lymphocyte antigen 6 family member K)
- DCST2 (DC-STAMP domain containing 2)
